negative regulation of hydrogen peroxide-induced cell death
Homo sapiens, miEAA, miRPathDB GO Biological process mature

microRNAs (5):
- hsa-miR-1180-3p
- hsa-miR-199a-3p
- hsa-miR-23b-3p
- hsa-miR-27a-3p
- hsa-miR-27b-3p
